Organism: Homo sapiens
Source: DisGeNET, all sources
Class: Mental or Behavioral Dysfunction

Score 0.3 or more (34):
- GRIA1 (glutamate ionotropic receptor AMPA type subunit 1)
- BDNF (brain derived neurotrophic factor)
- HTR2A (5-hydroxytryptamine receptor 2A)
- CALR (calreticulin)
- SST (somatostatin)
- SULT4A1 (sulfotransferase family 4A member 1)
- C9orf72 (C9orf72-SMCR8 complex subunit)
- DRD5 (dopamine receptor D5)
- HFE (homeostatic iron regulator)
- NEUROG1 (neurogenin 1)
- NPY (neuropeptide Y)
- NPAS2 (neuronal PAS domain protein 2)
- PDGFRB (platelet derived growth factor receptor beta)
- PLA2G4A (phospholipase A2 group IVA)
- SAT1 (spermidine/spermine N1-acetyltransferase 1)
- TCF7L2 (transcription factor 7 like 2)
- TF (transferrin)
- ACSL6 (acyl-CoA synthetase long chain family member 6)
- SIRT5 (sirtuin 5)
- PCDH11Y (protocadherin 11 Y-linked)
- AVP (arginine vasopressin)
- GRIN1 (glutamate ionotropic receptor NMDA type subunit 1)
- NR3C1 (nuclear receptor subfamily 3 group C member 1)
- HTR1B (5-hydroxytryptamine receptor 1B)
- NTRK1 (neurotrophic receptor tyrosine kinase 1)
- PRKCA (protein kinase C alpha)
- PVALB (parvalbumin)
- SNAP25 (synaptosome associated protein 25)
- SELENBP1 (selenium binding protein 1)
- RBM12 (RNA binding motif protein 12)
- CPLX2 (complexin 2)
- CPLX1 (complexin 1)
- MED15 (mediator complex subunit 15)
- ERVW-4 (endogenous retrovirus group W member 4)

Score 0.1 to 0.3 (26):
- STX2 (syntaxin 2)
- ITIH1 (inter-alpha-trypsin inhibitor heavy chain 1)
- LMO7 (LIM domain 7)
- PLCB4 (phospholipase C beta 4)
- RPN2 (ribophorin II)
- MAD1L1 (mitotic arrest deficient 1 like 1)
- RGS6 (regulator of G protein signaling 6)
- IPO8 (importin 8)
- SDCCAG8 (SHH signaling and ciliogenesis regulator SDCCAG8)
- ACTL7A (actin like 7A)
- LTN1 (listerin E3 ubiquitin protein ligase 1)
- C11orf21 (chromosome 11 open reading frame 21)
- PCDH12 (protocadherin 12)
- ARHGEF10L (Rho guanine nucleotide exchange factor 10 like)
- CSMD1 (CUB and Sushi multiple domains 1)
- GIGYF1 (GRB10 interacting GYF protein 1)
- CCDC102B (coiled-coil domain containing 102B)
- UXS1 (UDP-glucuronate decarboxylase 1)
- TMPRSS5 (transmembrane serine protease 5)
- ATP6V1E2 (ATPase H+ transporting V1 subunit E2)
- CABLES1 (Cdk5 and Abl enzyme substrate 1)
- ZNF740 (zinc finger protein 740)
- KSR2 (kinase suppressor of ras 2)
- SLC8A1-AS1 (SLC8A1 antisense RNA 1)
- LINC02109 (long independently transcribed non-coding RNA 2109)
- LINC02822 (long independently transcribed non-coding RNA 2822)

Score below 0.1, mostly text-mined (66):
- DISC1 (DISC1 scaffold protein)
- COMT (catechol-O-methyltransferase)
- DTNBP1 (dystrobrevin binding protein 1)
- DRD3 (dopamine receptor D3)
- DRD4 (dopamine receptor D4)
- ADRA1A (adrenoceptor alpha 1A)
- CYP2D6 (cytochrome P450 family 2 subfamily D member 6 (gene/pseudogene))
- DGCR (DiGeorge syndrome chromosome region)
- DRD2 (dopamine receptor D2)
- TBX1 (T-box transcription factor 1)
- USH1G (USH1 protein network component sans)
- ADRA2B (adrenoceptor alpha 2B)
- AGA (aspartylglucosaminidase)
- ARSA (arylsulfatase A)
- BAG1 (BAG cochaperone 1)
- BRS3 (bombesin receptor subtype 3)
- CNTF (ciliary neurotrophic factor)
- DAO (D-amino acid oxidase)
- DBH (dopamine beta-hydroxylase)
- DLX4 (distal-less homeobox 4)
- DNTT (DNA nucleotidylexotransferase)
- EDNRA (endothelin receptor type A)
- EGR3 (early growth response 3)
- EIF4EBP1 (eukaryotic translation initiation factor 4E binding protein 1)
- GABRR1 (gamma-aminobutyric acid type A receptor subunit rho1)
- GAD1 (glutamate decarboxylase 1)
- GAD2 (glutamate decarboxylase 2)
- GPR42 (G protein-coupled receptor 42)
- GRID1 (glutamate ionotropic receptor delta type subunit 1)
- NRG1 (neuregulin 1)
- HRH1 (histamine receptor H1)
- IL1B (interleukin 1 beta)
- IL18 (interleukin 18)
- KCNN3 (potassium calcium-activated channel subfamily N member 3)
- MAOA (monoamine oxidase A)
- CD99 (CD99 molecule (Xg blood group))
- NEUROD2 (neuronal differentiation 2)
- NOTCH4 (notch receptor 4)
- SERPINE1 (serpin family E member 1)
- ABCB1 (ATP binding cassette subfamily B member 1)
- PRODH (proline dehydrogenase 1)
- RARB (retinoic acid receptor beta)
- SAFB (scaffold attachment factor B)
- SLC1A1 (solute carrier family 1 member 1)
- SLC6A4 (solute carrier family 6 member 4)
- SNRNP70 (small nuclear ribonucleoprotein U1 subunit 70)
- SSTR4 (somatostatin receptor 4)
- THOP1 (thimet oligopeptidase 1)
- LPAR2 (lysophosphatidic acid receptor 2)
- ADIPOQ (adiponectin, C1Q and collagen domain containing)
- RTN3 (reticulon 3)
- ARID3B (AT-rich interaction domain 3B)
- CXCR6 (C-X-C motif chemokine receptor 6)
- CAPN10 (calpain 10)
- HRH3 (histamine receptor H3)
- TBC1D9 (TBC1 domain family member 9)
- PCDH11X (protocadherin 11 X-linked)
- ACKR3 (atypical chemokine receptor 3)
- MCCC2 (methylcrotonyl-CoA carboxylase subunit 2)
- FOXP2 (forkhead box P2)
- PPM1K (protein phosphatase, Mg2+/Mn2+ dependent 1K)
- H19 (H19 imprinted maternally expressed transcript)
- SCZD12 (schizophrenia 12)
- LINC00273 (long independently transcribed non-coding RNA 273)
- C20orf181 (chromosome 20 putative open reading frame 181)
- ECT (centralopathic epilepsy)

Disease: Schizoaffective Disorder
UMLS: C0036337
